Relations of Homo sapiens CYP2C8 in curated interaction databases, through Pathway Commons

CYP2C8 interacts with A2M (IntAct/BioGRID) [PMID 21163940]; APOE (IntAct/BioGRID) [PMID 21163940]; BLMH (IntAct/BioGRID) [PMID 21163940]; CYP2C18 (BioGRID) [PMID 33961781]; DNAJB1 (IntAct/BioGRID) [PMID 21163940]; ECSIT (BioGRID) [PMID 21163940]; EP300 (BioGRID) [PMID 33961781]; EXOC6 (BioGRID) [PMID 21163940]; GABARAPL1 (IntAct) [PMID 20562859]; HNF4A (BIND) [PMID 14988562]; IFIT3 (BioGRID) [PMID 21163940]; LAMP2 (IntAct) [PMID 32814053]; LONP1 (IntAct/BioGRID) [PMID 21163940]; MAP1LC3A (IntAct) [PMID 20562859]; MAST1 (IntAct/BioGRID) [PMID 21163940]; PGRMC1 (IntAct/BioGRID) [PMID 21081644]; PRPF40A (IntAct) [PMID 32814053]; PSEN1 (BioGRID) [PMID 21163940]; RIN3 (IntAct/BioGRID) [PMID 25814554]; RNF32 (BioGRID) [PMID 21163940]; SH3GLB1 (IntAct) [PMID 32814053].